Organism: Homo sapiens
Source: Enrichr library BioPlex 2017
Set type: proteins that physically interact with the named protein or belong to its complex
Resource: http://bioplex.hms.harvard.edu/

Genes (10):
- FZR1 (fizzy and cell division cycle 20 related 1)
- ANAPC13 (anaphase promoting complex subunit 13)
- ANO6 (anoctamin 6)
- MAGIX (MAGI family member, X-linked)
- RRM2 (ribonucleotide reductase regulatory subunit M2)
- HDIP1 (HDAC and MIER1 interacting protein 1)
- GPR156 (G protein-coupled receptor 156)
- TTLL1 (TTL family tubulin polyglutamylase complex subunit L1)
- CDC16 (cell division cycle 16)
- PENK (proenkephalin)

Gene set: ANAPC4
